PMC3166463__F3
Homo sapiens, Harmonizome dataset PFOCR Pathway Figure Associations 2023

Innate immune signalling at the mitochondria (Pathway Figure Optical Character Recognition, )

Study: PMC3166463
Link: https://pfocr.wikipathways.org/figures/PMC3166463__F3.html
Set type: pathway

Genes (9):
ECSIT, IRGM, MAVS, NLRP3, NLRX1, TLR1, TLR2, TLR4, TRAF6
